hsa-miR-5587-5p
Homo sapiens, DIANA-TarBase v9

Targets supported by HITS-CLIP (6):
POU3F3 APP RPS6KA5 FAM76A H2AC8 HUWE1
